COLO320
Homo sapiens, Harmonizome dataset CCLE Cell Line Gene Expression Profiles

Human colorectal cancer cell line. (BRENDA Tissue and Enzyme Source Ontology, BTO_0002047)

Set type: cell line
Association: gene-cell line associations by differential expression of gene across cell lines
Measurement: gene expression by microarray

High expression (499):
IDO2 LOC100505685 UBXN7 EFCAB14 MED4 SLC13A1 CDX2 ERCC3 PKP4 POLR2D ATPAF1 SUCLA2 SFT2D3 WDR33 WDPCP LOC100506207 GOLPH3L NAV2-AS4 HOXC11 ENSA MZT1 APH1A RAB28 MYC ATP11C
FARS2 ESD PROSER1 AKAP11 TARS2 DIS3 NUDT15 ADCY7 SAP130 TBC1D4 IWS1 PIBF1 SELENBP1 LOC100505782 MEP1B THBS4 KCNH7 UBE2U GABRA2 KBTBD6 PPP3R1 FRAS1 STK38L CD36 SENP2
PPM1B SSR3 ILDR2 LGALSL METTL9 LRPPRC DCAF16 LCLAT1 UGGT1 LIMS1 HLTF UBAC2-AS1 KATNB1 OSTC NANP BORA LOC400794 UTS2B TRAP1 PAICS HTR4 FAM184B DHX57 CHD1L LOC151121
SMCO1 NONO LOC283856 AXIN2 AMMECR1L MAP3K13 SYT9 LOC100128554 PODXL2 PPAT DEAF1 MTX3 GPC4 EVI5 PCNP ABCB1 DOCK9 DCLK2 MDH1 NUFIP1 RIMS4 KLHL15 APCDD1 KMT5A TMX4
EXOSC2 BDH2 LIX1 GRIK1-AS1 SLC35B4 DLEU1 KCTD12 MPP4 HMGXB3 FBXO45 AP1AR IPO5 ATP6V1A MMAB OXR1 LRATD2 PVT1 MAP3K2 CLN5 FAM81A FREM2 UGP2 SLC25A26 FXN PABIR1
MAP7D2 C1orf105 EP400 LOC100129917 MRPL30 EMX2 TRMT2B OGN HSDL1 DACH1 SERAC1 STXBP1 PSME3IP1 LOC100507599 IPO8 USP30 ALDH18A1 BRD7 GC SPAG17 NRP2 UST UBE4B HOXC12 ABHD10
DENND1A CMTM4 ALDH1B1 LOC100507462 EARS2 MRPL23 PHKA1 PTCD3 RFXAP CRB2 HDHD5 PCDH19 IRX5 SET ADAM11 ADAD1 DUSP19 MYH7B SOX5 DNAJC3-DT CXCL11 NKRF CNOT6L RC3H2 ZNF639
RHPN1-AS1 JADE3 MRFAP1 CCDC178 C11orf58 PWWP3B SMG1 GNAT3 PPM1L ANKRD17 KLHL8 RNF168 DLEU2 LRRC49 MRFAP1L1 EPB41L2 CCDC148 ADGRA3 CEP83 KREMEN1 ARG2 FAM241A SRSF9 NKX3-2 SLC16A10
MCM3AP-AS1 FGF13 ASIC1 POU5F1P3 PDP2 FAM161A TEX10 HOTAIR NCBP1 AGBL5 LOC100506286 CEP112 CCDC117 ARHGEF9 PPP1CC SLC38A4 DARS1 NOVA1 LOC100507468 WFIKKN2 KLF15 EML4 ZCCHC14 EXOSC6 ETV5
TMEM266 ASPNAT DSPP CBR4 ZNF280C MKS1 SNRNP48 DBIL5P2 ZNF74 WIF1 ABAT ZNF407 NDUFAF7 BRWD3 NHS KCNJ8 HOXD13 NUDT21 PNPT1 WARS2 RADX VPS8 STARD7 YY2 LOC100506289
CACNB2 MAPKAPK5-AS1 ZKSCAN8 STK24 ZBTB34 CYP27C1 PLD6 GARNL3 USP27X NUDT11 HNRNPK FANCL SALL2 PFKM AMFR GOT2 ZFHX3 ARF2P EMX2OS ZNF385C NUP93 TRDMT1 NXPH1 EPHA8 SCML1
WASF3 SEMA3G GATB ABCB7 SCML2 ZKSCAN2 CPED1 PSMD10 ITPRIPL1 ABCB4 DYRK2 HMGN5 GTF3C4 MBTD1 KRTAP19-3 MPHOSPH8 HRH4 STX17 TREH PRPF3 CFAP20 RCBTB1 PRKAB2 TNMD HNRNPL
RPL13 SRBD1 HDC CDK8 MCL1 ZNF385B LY6G6D NAA25 GCA FGD1 PTPN11 CNNM3 SLC25A2 RMI1 USP13 PGM5 ADAM2 OGFOD1 APEX1 TSPAN7 RCHY1 AMER1 SLC33A1 SMR3B FTO
ZBTB33 MBTPS1 AMBN NRK U2SURP NCOA1 LOC100506473 NRN1 CCDC3 RLBP1 ELAVL2 EEF1E1 DUSP9 TRIM65 GPM6B WNT10B MTERF2 STON1 ATL2 CLYBL PDCL FANCC MIR17HG SSR1 LOC257396
BCKDHB LINC00301 MSH6 RBM20 ZBTB26 C16orf46 BOLA3-DT TUB HNRNPH1 HUWE1 TET1 ST7L SRSF7 LTA4H ITM2B NOTUM GRPR GRPEL2 FRMPD1 CNOT1 NKD1 TOP1MT TSR2 LOC100506083 CRNDE
FGF10 CRISP1 DNAJC15 HBQ1 METTL21C PAPOLG NDFIP2 EPB41 PTAR1 POLR1B PROK1 NSD2 ERCC6L2 LEMD3 FAM135A LINC00305 EEF2K LOC100506922 TLX1 LOC400654 CLEC4F MGME1 GYS2 AASS B4GALNT4
SMAD4 FLJ32955 PRKD3 LUZP4 ARGLU1 TFDP1 PPBPP2 TNIK ATP6V0D2 WASHC3 GSTCD ANP32E SOX14 OGDHL TENM4 DACH2 OPA1 UBAC2 ODF1 GAREM2 LOC100130219 TBL1XR1 TRMT61B CCND2 PUM2
ASB13 CCNJ MBL2 PTGR3 YEATS2 LOC728730 BRCA2 RBM26 OPLAH GNB5 PTRHD1 SLC39A8 MRPL57 CCNB1IP1 SMO HAUS4 REG3A CIAPIN1 ZNF605 SPIN3 UFM1 AR HELZ ZCCHC3 UCK2
XRCC2 DCHS2 PLCB1 CASKIN1 GSS NELFA PTGES3 COG6 TMEM177 NCBP2 SIRT4 DCAKD LOC93622 MPP2 N4BP2L2-IT2 PYCR1 MSL2 THUMPD2 NIPSNAP1 UBA1 DDX18 FAM117B CSRP2 PDZD9 RANBP1
KBTBD7 STRBP LINC00543 PDE4D SELENON ANKRD26 NKD2 SLC16A1 MIR9-2HG UNG LRRC37A5P TSLIG3A RERGL EIF2A CNPY1 ECEL1 RUNDC3B TDRD3 LINC02210 ATP6V1E2 BBS2 GNAL SNORA64 HS6ST3

Low expression (153):
SH3GLB1, COQ3, RRP36, SLC35D1, ZC3HAV1, PFKP, COQ10B, LITAF, PPP1R12C, DERA, ZFAND2A, MUS81, SQSTM1, SERTAD1, EFR3A, IGSF11-AS1, F11, SPAG8, POU3F1, SH3BGRL3, ANXA2P2, TMBIM4, NQO2, PPP1R18, CTTNBP2,
LINC01587, TRAF3IP2, KLF10, FLJ32154, QSOX1, ARHGEF18, TPRG1L, ANKRD13D, SPSB2, TUBA4A, AKR1B1, ANP32D, TP53I3, PRG2, TNNT2, TP73, ARHGEF37, PEX39, CPTP, EMC3, SPTBN5, SLC12A2, GRIA1, GNG8, CD8B,
KRT35, IER5, CC2D1B, CCM2, MED19, LILRB4, ANKIB1, SDHAF2, FLG2, LILRA3, CAP1, MANEAL, NR1H2, NAPRT, ANXA2, ZFAND2B, ATOSB, ARPC2, PLAC9, TLR8-AS1, CAPSL, LOC648987, UPK2, TMEM267, JUNB,
CAHM, NMUR1, IL17RA, UBE2D1, CYTH2, PLEKHB2, KLHL5, DDA1, NUDT22, NGFR, UBE2L6, MGAT1, LRWD1, REG1B, HGC6.3, LIN37, SPATA13, RAD21L1, HLX, C19orf18, TRIM56, MGP, ATP4B, NPTXR, AP5Z1,
NANOS3, CLIC1, IFT27, TSPAN10, LOC643733, PPP1R35, MYD88, IL15RA, TMEM138, LOC389332, FBXL12, B9D2, PPP1R37, NFE2L2, ONECUT3, ATPSCKMT, TRAPPC14, SERINC3, GGNBP2, FADD, CSRP1, S100A10, GSKIP, BLCAP, NDOR1,
LGALS3, IDNK, CELA2B, S1PR5, MYADML2, FAM111A, IKBKE, DLGAP3, TRIM47, PLA2R1, ZFP36, WWC3, PDP1, C6orf47, IQGAP1, AZIN1, OSTF1, CCDC134, KRTDAP, ZNF408, SORCS2, PPP4R4, ZFAND3, TAOK3, MYL12B,
TUBA3C, METRNL, KRT14
